Organism: Homo sapiens
Source: Probes & Drugs

Targets (11):
- MTOR (mechanistic target of rapamycin kinase): biochemical pActivity 5.51
- PIK3CA (phosphatidylinositol-4,5-bisphosphate 3-kinase catalytic subunit alpha): inhibitor; biochemical pActivity 7.64; cellular pActivity 10.0
- PIK3CB (phosphatidylinositol-4,5-bisphosphate 3-kinase catalytic subunit beta): inhibitor; drug target
- PIK3CD (phosphatidylinositol-4,5-bisphosphate 3-kinase catalytic subunit delta): biochemical pActivity 8.53
- PIK3CG (phosphatidylinositol-4,5-bisphosphate 3-kinase catalytic subunit gamma): inhibitor; biochemical pActivity 8.52
- PIK3R1 (phosphoinositide-3-kinase regulatory subunit 1): inhibitor; drug target
- PIK3R2 (phosphoinositide-3-kinase regulatory subunit 2): inhibitor; drug target
- PIK3R3 (phosphoinositide-3-kinase regulatory subunit 3): inhibitor; drug target
- PIK3R5 (phosphoinositide-3-kinase regulatory subunit 5): inhibitor; drug target
- PRKACG (protein kinase cAMP-activated catalytic subunit gamma): biochemical pActivity 8.15
- SIK3 (SIK family kinase 3): biochemical pActivity 7.96

Compound: SONOLISIB
